Organism: Drosophila melanogaster
Source: FlyEnrichr library GO Biological Process GeneRIF
Set type: genes linked to the term through PubMed papers that mention both

Genes (13):
- Cds (CDP-diacylglycerol synthase)
- drpr (draper)
- Egfr (Epidermal growth factor receptor)
- Graf (GTPase regulator associated with FAK)
- l(2)gl (lethal (2) giant larvae)
- mys (myospheroid)
- orb2 (orb2)
- Pld (Phospholipase D)
- rst (roughest)
- Sac1 (Sac1 phosphatase)
- sky (skywalker)
- Spl (Splayed)
- trpl (transient receptor potential-like)

Gene set: phosphatidic acid biosynthetic process (GO:0006654)
